# MP:0004111 abnormal coronary artery morphology

Organism: Mus musculus
Source: Enrichr library MGI Mammalian Phenotype 2017
Set type: genes associated with a phenotype

Genes (17):
Enpp1, Vegfa, Arid2, Ahr, Ryr1, Gja1, Tgfbr2, Sufu, Rrm2b, Nrp1, Hexim1, Tgfbr1, Tdg, Adm, Sox4, Pdpn, Ltbp1
